# Neutrophil, Bronchoalveolar system

Organism: Homo sapiens
Source: CellMarker 2.0
Tissue: Bronchoalveolar system
Condition: normal

Marker genes (2):
- FCGR3A (Fc gamma receptor IIIa): reported as FCGR3; experiment (PMID 32983174)
- HNL: experiment (PMID 11978925)

Cell Ontology: CL:0000775
Papers: Cell specific markers for eosinophils and neutrophils in sputum and bronchoalveolar lavage fluid of patients with respiratory conditions and healthy subjects. Thorax 2002 (PMID 11978925) | Re-analysis of Single Cell Transcriptome Reveals That the NR3C1-CXCL8-Neutrophil Axis Determines the Severity of COVID-19. Frontiers in immunology 2020 (PMID 32983174)
